Organism: Homo sapiens
Source: Harmonizome dataset GO Biological Process Annotations 2023
Set type: biological process
Association: gene-biological process associations from curated gene annotations
Measurement: association by literature curation

Genes (11):
SLC25A16, PPCDC, PPCS, PANK4, ACAT1, COASY, PANK1, PANK2, ACOT7, PANK3, DCAKD

Gene list: ribonucleoside bisphosphate biosynthetic process
The chemical reactions and pathways resulting in the formation of a ribonucleoside bisphosphate, a compound consisting of a nucleobase linked to a ribose sugar esterified with one phosphate group attached to each of two different hydroxyl groups on the sugar. (Gene Ontology, GO_0034030)
Link: http://amigo.geneontology.org/amigo/term/GO_0034030
